Relations of Homo sapiens DAPK3 in curated interaction databases, through Pathway Commons

DAPK3 interacts with AATF (BioGRID/HPRD) [PMID 10580117, 23146908]; ACACA (IntAct/BioGRID) [PMID 32707033]; ACACB (IntAct/BioGRID) [PMID 32707033]; ACTB (IntAct/BioGRID) [PMID 26496610]; ACTC1 (BioGRID) [PMID 30890647]; AK3 (IntAct/BioGRID) [PMID 21988832]; APEX1 (BioGRID) [PMID 28986522]; AR (BioGRID) [PMID 18084323, 23146908]; ATF4 (IntAct/HPRD) [PMID 9488481, 21408167]; BMI1 (IntAct) [PMID 34316702]; CALD1 (BioGRID) [PMID 35271311]; CAPZA2 (IntAct/BioGRID) [PMID 26496610]; CAPZB (BioGRID) [PMID 35271311]; CDC14A (IntAct/BioGRID) [PMID 27880917]; CDC37 (IntAct) [PMID 25036637]; CDK2 (IntAct/BioGRID) [PMID 26496610]; CDKN1A (BioGRID/HPRD) [PMID 15001356]; CEP104 (IntAct/BioGRID) [PMID 26638075]; CEP128 (IntAct/BioGRID) [PMID 26638075]; CEP170 (IntAct/BioGRID) [PMID 26186194, 28514442, 32707033]; CEP170P1 (BioGRID) [PMID 33961781]; CEP63 (IntAct) [PMID 35709258]; CFL2 (BioGRID) [PMID 36736316]; CHEK2 (BioGRID) [PMID 15001356]; CIT (BioGRID) [PMID 31586073].
DAPK3 interacts with CNTRL (IntAct/BioGRID) [PMID 26638075]; CSTF3 (IntAct/BioGRID) [PMID 30021884]; CTBP1 (IntAct) [PMID 31041561]; DAXX (IntAct/BioGRID/HPRD) [PMID 12917339]; ENPP3 (IntAct/BioGRID) [PMID 30021884]; ESR2 (BioGRID) [PMID 29509190]; FILIP1 (BioGRID) [PMID 33961781]; FLNA (IntAct/BioGRID) [PMID 26496610]; GPS2 (IntAct/BioGRID) [PMID 26186194, 28514442, 33961781]; GRB14 (BioGRID) [PMID 12242277]; GRB2 (IntAct) [PMID 12577067]; GRIN3B (BioGRID) [PMID 33961781]; HSP90AA1 (BioGRID) [PMID 22939624]; HSP90AB1 (IntAct) [PMID 22939624]; INSYN1 (BioGRID) [PMID 33961781]; IQGAP1 (IntAct/BioGRID) [PMID 26496610]; KIF14 (BioGRID) [PMID 31586073]; KIF2B (IntAct/BioGRID) [PMID 28514442, 33961781]; KLHDC3 (IntAct/BioGRID) [PMID 28514442]; LIMA1 (IntAct/BioGRID) [PMID 26496610]; LMO7 (BioGRID) [PMID 33767426]; LUZP1 (IntAct/BioGRID) [PMID 32707033, 33961781, 35271311]; MDM2 (BioGRID) [PMID 15001356, 23146908]; MEAF6 (IntAct/BioGRID) [PMID 28514442, 33961781]; MET (HPRD) [PMID 15546961].
DAPK3 interacts with MYH9 (IntAct/BioGRID) [PMID 26496610]; MYL12B (IntAct) [PMID 17126281, 21487036]; MYO18A (IntAct/BioGRID) [PMID 26496610]; MYO19 (IntAct/BioGRID) [PMID 26496610]; MYO5C (IntAct/BioGRID) [PMID 26496610]; NEDD4L (BioGRID) [PMID 19953087]; NINL (IntAct/BioGRID) [PMID 26638075]; NLK (IntAct) [PMID 21454679]; NUPR1 (BioGRID) [PMID 32780723]; OGT (BioGRID) [PMID 32994395]; OPA1 (IntAct/BioGRID) [PMID 32707033]; PAWR (IntAct/BioGRID/HPRD) [PMID 12917339, 15001356]; PCM1 (IntAct/BioGRID) [PMID 26638075]; PLEKHA4 (BioGRID) [PMID 31091453]; PPP1CB (IntAct/BioGRID) [PMID 26496610]; PPP1R12A (IntAct) [PMID 15292222]; PRKCZ (BioGRID/HPRD) [PMID 12242277]; PRKN (BioGRID) [PMID 35509820]; RAD21 (BioGRID) [PMID 22145905]; RET (BioGRID) [PMID 26638075]; RHOD (IntAct) [PMID 23454120]; RMDN3 (BioGRID) [PMID 32877691]; RPL34 (IntAct/BioGRID) [PMID 21988832]; SNX9 (BioGRID) [PMID 36736316]; STAT3 (IntAct) [PMID 16219639].
DAPK3 interacts with STING1 (BioGRID) [PMID 33767426]; SYNPO (IntAct/BioGRID) [PMID 26496610]; TBK1 (BioGRID) [PMID 33767426]; TCP10L (IntAct/BioGRID) [PMID 15910542, 21988832]; TNFRSF8 (IntAct/BioGRID) [PMID 28514442, 33961781]; TP53 (BioGRID) [PMID 15001356]; TSG101 (BioGRID) [PMID 23146908]; UBC (IntAct) [PMID 26496610]; UBE2D3 (BioGRID) [PMID 18515077]; UBE3A (BioGRID) [PMID 35368029]; ULK1 (BioGRID) [PMID 21169990]; WHAMMP3 (BioGRID) [PMID 33961781]; YWHAB (IntAct/BioGRID) [PMID 36931259]; YWHAE (IntAct/BioGRID) [PMID 36931259]; YWHAG (IntAct/BioGRID) [PMID 36931259]; YWHAH (IntAct/BioGRID) [PMID 36931259]; YWHAQ (IntAct/BioGRID) [PMID 36931259]; ZBTB18 (IntAct) [PMID 35800763]; ZRANB1 (BioGRID) [PMID 35944360].